microRNA set: Thoc2
Species: Mus musculus
Database: miEAA, miRTarBase mature

microRNAs (1):
- mmu-miR-590-3p
